Organism: Homo sapiens
Source: Harmonizome dataset DisGeNET Gene-Phenotype Associations
Set type: phenotype
Association: gene-phenotype associations curated from genetic association studies
Measurement: genetic association by data aggregation from genome-wide association and other genetic association studies

Genes (140):
- ACHE (acetylcholinesterase (Yt blood group))
- AKT1 (AKT serine/threonine kinase 1)
- ASPH (aspartate beta-hydroxylase)
- AURKA (aurora kinase A)
- AZIN2 (antizyme inhibitor 2)
- BCHE (butyrylcholinesterase)
- BCL2 (BCL2 apoptosis regulator)
- BNIP3 (BCL2 interacting protein 3)
- BRAF (B-Raf proto-oncogene, serine/threonine kinase)
- BRCA1 (BRCA1 DNA repair associated)
- BRCA2 (BRCA2 DNA repair associated)
- CA9 (carbonic anhydrase 9)
- CCL2 (C-C motif chemokine ligand 2)
- CCND1 (cyclin D1)
- CCR2 (C-C motif chemokine receptor 2)
- CD163 (CD163 molecule)
- CD19 (CD19 molecule)
- CDH3 (cadherin 3)
- CDKN1A (cyclin dependent kinase inhibitor 1A)
- CDKN2A (cyclin dependent kinase inhibitor 2A)
- CHI3L1 (chitinase 3 like 1)
- CISH (cytokine inducible SH2 containing protein)
- CKS2 (CDC28 protein kinase regulatory subunit 2)
- COX5A (cytochrome c oxidase subunit 5A)
- COX8A (cytochrome c oxidase subunit 8A)
- CPOX (coproporphyrinogen oxidase)
- CSF1 (colony stimulating factor 1)
- CTNNB1 (catenin beta 1)
- CXCL8 (C-X-C motif chemokine ligand 8)
- CXCR4 (C-X-C motif chemokine receptor 4)
- DAB2 (DAB adaptor protein 2)
- E2F3 (E2F transcription factor 3)
- EEF1A1 (eukaryotic translation elongation factor 1 alpha 1)
- EGFR (epidermal growth factor receptor)
- ERBB2 (erb-b2 receptor tyrosine kinase 2)
- ESR1 (estrogen receptor 1)
- F2 (coagulation factor II, thrombin)
- FAN1 (FANCD2 and FANCI associated nuclease 1)
- FGF13 (fibroblast growth factor 13)
- FGF2 (fibroblast growth factor 2)
- FGF3 (fibroblast growth factor 3)
- FGFR1 (fibroblast growth factor receptor 1)
- FGFR3 (fibroblast growth factor receptor 3)
- FGFR4 (fibroblast growth factor receptor 4)
- FHIT (fragile histidine triad diadenosine triphosphatase)
- GADL1 (GAD like acidic amino acid decarboxylase 1)
- GSTM1 (glutathione S-transferase mu 1)
- HIF1A (hypoxia inducible factor 1 subunit alpha)
- HLA-DQA1 (major histocompatibility complex, class II, DQ alpha 1)
- HPSE (heparanase)
- HPSE2 (heparanase 2 (inactive))
- HRAS (HRas proto-oncogene, GTPase)
- HYOU1 (hypoxia up-regulated 1)
- ICAM1 (intercellular adhesion molecule 1)
- IMP3 (IMP U3 small nucleolar ribonucleoprotein 3)
- INTS2 (integrator complex subunit 2)
- KLK10 (kallikrein related peptidase 10)
- KMT5C (lysine methyltransferase 5C)
- KRAS (KRas proto-oncogene, GTPase)
- KRT20 (keratin 20)
- LCN2 (lipocalin 2)
- MAOA (monoamine oxidase A)
- MAP3K7 (mitogen-activated protein kinase kinase kinase 7)
- MAPK15 (mitogen-activated protein kinase 15)
- MASP1 (MBL associated serine protease 1)
- MASP2 (MBL associated serine protease 2)
- MBL2 (mannose binding lectin 2)
- MCM2 (minichromosome maintenance complex component 2)
- MCM7 (minichromosome maintenance complex component 7)
- MDM2 (MDM2 proto-oncogene)
- MET (MET proto-oncogene, receptor tyrosine kinase)
- MFAP5 (microfibril associated protein 5)
- MKRN1 (makorin ring finger protein 1)
- MMP1 (matrix metallopeptidase 1)
- MMP11 (matrix metallopeptidase 11)
- MMP2 (matrix metallopeptidase 2)
- MMP25 (matrix metallopeptidase 25)
- MMP26 (matrix metallopeptidase 26)
- MPG (N-methylpurine DNA glycosylase)
- MRTFA (myocardin related transcription factor A)
- MS4A1 (membrane spanning 4-domains A1)
- MSH2 (mutS homolog 2)
- MSH6 (mutS homolog 6)
- MT-CO2 (mitochondrially encoded cytochrome c oxidase II)
- MTOR (mechanistic target of rapamycin kinase)
- MVP (major vault protein)
- MYBL2 (MYB proto-oncogene like 2)
- MYC (MYC proto-oncogene, bHLH transcription factor)
- NANOG (Nanog homeobox)
- NBN (nibrin)
- NHS (NHS actin remodeling regulator)
- NLRP2 (NLR family pyrin domain containing 2)
- NME1 (NME/NM23 nucleoside diphosphate kinase 1)
- NOS3 (nitric oxide synthase 3)
- NOTCH1 (notch receptor 1)
- NR2C2 (nuclear receptor subfamily 2 group C member 2)
- PAX1 (paired box 1)
- PCDH10 (protocadherin 10)
- PDHX (pyruvate dehydrogenase complex component X)
- PDX1 (pancreatic and duodenal homeobox 1)
- PDXP (pyridoxal phosphatase)
- PECAM1 (platelet and endothelial cell adhesion molecule 1)
- PGR (progesterone receptor)
- PIK3CA (phosphatidylinositol-4,5-bisphosphate 3-kinase catalytic subunit alpha)
- PLK2 (polo like kinase 2)
- PMS2 (PMS1 homolog 2, mismatch repair system component)
- POSTN (periostin)
- PTGER4 (prostaglandin E receptor 4)
- PTGES (prostaglandin E synthase)
- PTGS2 (prostaglandin-endoperoxide synthase 2)
- PYGM (glycogen phosphorylase, muscle associated)
- RAN (RAN, member RAS oncogene family)
- RASSF1 (Ras association domain family member 1)
- RET (ret proto-oncogene)
- RUNX3 (RUNX family transcription factor 3)
- RYR2 (ryanodine receptor 2)
- S100A1 (S100 calcium binding protein A1)
- S100A8 (S100 calcium binding protein A8)
- S100B (S100 calcium binding protein B)
- SCAI (suppressor of cancer cell invasion)
- SCT (secretin)
- SERPINA3 (serpin family A member 3)
- SERPINE1 (serpin family E member 1)
- SHH (sonic hedgehog signaling molecule)
- SLC12A9 (solute carrier family 12 member 9)
- SLC2A1 (solute carrier family 2 member 1)
- SMAD4 (SMAD family member 4)
- SNAI1 (snail family transcriptional repressor 1)
- SOCS1 (suppressor of cytokine signaling 1)
- SPP1 (secreted phosphoprotein 1)
- SRC (SRC proto-oncogene, non-receptor tyrosine kinase)
- TIMP4 (TIMP metallopeptidase inhibitor 4)
- TNF (tumor necrosis factor)
- TP53 (tumor protein p53)
- TWIST1 (twist family bHLH transcription factor 1)
- UBE3A (ubiquitin protein ligase E3A)
- UHRF1 (ubiquitin like with PHD and ring finger domains 1)
- VEGFA (vascular endothelial growth factor A)
- WNT7B (Wnt family member 7B)
- WWOX (WW domain containing oxidoreductase)

Gene set: Invasive Cancer
Link: https://www.disgenet.org/browser/0/1/0/C0677898
